GO term: tricaffeoyl spermidine:S-adenosyl-L-methionine O-methyltransferase activity
Species: Arabidopsis thaliana
Database: Gene Ontology annotations
Description: Catalysis of the transfer of a methyl group from S-adenosyl-L-methionine to the oxygen atom of a tricaffeoyl spermidine molecule.
Identifier: GO:0080078
Parent terms: is a O-methyltransferase activity
Aspect: molecular function
Evidence codes: IDA direct assay

Genes annotated directly (1):
- TSM1 (S-adenosyl-L-methionine-dependent methyltransferases superfamily protein): enables, IDA PMID:19077165
